Set: PMC4172779-13048 2014 87 MOESM1 ESM.pdf-72-SNF1LK2 SIK2
Species: Homo sapiens
Database: Enrichr library Rummagene kinases
Study: PMC4172779
Set type: gene sets mined from supplementary tables of open-access papers
Resource: https://rummagene.com/

Genes (43):
- ACSL6 (acyl-CoA synthetase long chain family member 6)
- ADGRL3 (adhesion G protein-coupled receptor L3)
- AGTPBP1 (ATP/GTP binding carboxypeptidase 1)
- ANGEL1 (angel homolog 1)
- ANKRD28 (ankyrin repeat domain 28)
- ANKS1A (ankyrin repeat and sterile alpha motif domain containing 1A)
- BOP1 (BOP1 ribosomal biogenesis factor)
- BTBD8 (BTB domain containing 8)
- CAMSAP2 (calmodulin regulated spectrin associated protein family member 2)
- CAMTA1 (calmodulin binding transcription activator 1)
- CLASP1 (cytoplasmic linker associated protein 1)
- CRTC1 (CREB regulated transcription coactivator 1)
- DOCK9 (dedicator of cytokinesis 9)
- DPY19L1 (dpy-19 like C-mannosyltransferase 1)
- ESYT1 (extended synaptotagmin 1)
- FBXW11 (F-box and WD repeat domain containing 11)
- HAUS5 (HAUS augmin like complex subunit 5)
- ICE1 (interactor of little elongation complex ELL subunit 1)
- ICOSLG (inducible T cell costimulator ligand)
- JADE2 (jade family PHD finger 2)
- LARP1 (La ribonucleoprotein 1, translational regulator)
- MCF2L (MCF.2 cell line derived transforming sequence like)
- MGA (MAX dimerization protein MGA)
- MGRN1 (mahogunin ring finger 1)
- OTUD3 (OTU deubiquitinase 3)
- PDS5A (PDS5 cohesin associated factor A)
- PUM2 (pumilio RNA binding family member 2)
- RPRD2 (regulation of nuclear pre-mRNA domain containing 2)
- SCFD1 (sec1 family domain containing 1)
- SIN3B (SIN3 transcription regulator family member B)
- SMCHD1 (structural maintenance of chromosomes flexible hinge domain containing 1)
- SMG6 (SMG6 nonsense mediated mRNA decay factor)
- SUN1 (Sad1 and UNC84 domain containing 1)
- TMEM131L (transmembrane 131 like)
- TSPYL4 (TSPY like 4)
- TTC28 (tetratricopeptide repeat domain 28)
- U2SURP (U2 snRNP associated SURP domain containing)
- UBR4 (ubiquitin protein ligase E3 component n-recognin 4)
- UFL1 (UFM1 specific ligase 1)
- USP22 (ubiquitin specific peptidase 22)
- USP24 (ubiquitin specific peptidase 24)
- VPS39 (VPS39 subunit of HOPS complex)
- WSCD1 (WSC domain sialate O sulfotransferase 1)
